Gene list: PMC6547541-13059 2019 1713 MOESM2 ESM.xlsx-Deg UP-Unnamed 9
Species: Homo sapiens
Database: Enrichr library Rummagene signatures
Study: PMC6547541
Set type: gene sets mined from supplementary tables of open-access papers
Resource: https://rummagene.com/

Labelled up (25):
PF4, FZD8, MYT1, MEIS3, NOVA1, USP2, PPP1CA, SNAI2, NR6A1, DDX1, PHB2, TRIM6, LARP1, PF4V1, BCAS1, MLXIPL, SRF, CELF4, CAND2, RGMA, VWC2L, RAB26, MEIS3P1, MEIS3P2, EAPP
